adrenal cortex disease
Rattus norvegicus, Rat Genome Database disease ontology annotations

An adrenal gland disease that is located in the adrenal cortex.

Identifier: DOID:3952
Synonyms: adrenal cortex diseases
Parent terms: is a adrenal gland disease
Child terms with annotated genes: primary pigmented nodular adrenocortical disease (5); adrenal cortical hypofunction (12); adrenal gland hyperfunction (36); Adrenal Cortex Neoplasms (539)
Further genes annotated only to more specific terms: 578
Evidence codes: ISO sequence orthology

Genes annotated directly (1):
- Pomc (proopiomelanocortin): ISO from CTD PMID:11370731
